# GO0007176 regulation of epidermal growth factor activated receptor activity

Organism: Mus musculus
Source: miEAA, miRWalk GO mature

microRNAs (11):
- mmu-miR-135a-5p
- mmu-miR-15a-5p
- mmu-miR-16-5p
- mmu-miR-17-5p
- mmu-miR-181a-5p
- mmu-miR-20a-5p
- mmu-miR-223-3p
- mmu-miR-301b-3p
- mmu-miR-541-5p
- mmu-miR-7b-5p
- mmu-miR-9-5p
